# LMO3 (LIM domain only 3)

Organism: Homo sapiens
Source: RegNetwork

Targets (18):
- RORA (RAR related orphan receptor A)
- CCDC85B (coiled-coil domain containing 85B)
- ASCL1 (achaete-scute family bHLH transcription factor 1)
- ZBTB43 (zinc finger and BTB domain containing 43)
- HES1 (hes family bHLH transcription factor 1)
- LDB1 (LIM domain binding 1)
- GABPB1 (GA binding protein transcription factor subunit beta 1)
- RALYL (RALY RNA binding protein like)
- AIMP2 (aminoacyl tRNA synthetase complex interacting multifunctional protein 2)
- MDFI (MyoD family inhibitor)
- CARF (calcium responsive transcription factor)
- MBIP (MAP3K12 binding inhibitory protein 1)
- NHLH2 (nescient helix-loop-helix 2)
- RFX6 (regulatory factor X6)
- HNRNPM (heterogeneous nuclear ribonucleoprotein M)
- PHC2 (polyhomeotic homolog 2)
- KXD1 (KxDL motif containing 1)
- HNRNPC (heterogeneous nuclear ribonucleoprotein C)
